Organism: Homo sapiens
Source: miEAA, TransmiR Transcription factors precursor

microRNAs (25):
- hsa-mir-10396a
- hsa-mir-12136
- hsa-mir-1278
- hsa-mir-1302-3
- hsa-mir-1322
- hsa-mir-137
- hsa-mir-184
- hsa-mir-3146
- hsa-mir-3175
- hsa-mir-3184
- hsa-mir-3648-2
- hsa-mir-3667
- hsa-mir-423
- hsa-mir-4263
- hsa-mir-4485
- hsa-mir-4727
- hsa-mir-4757
- hsa-mir-4782
- hsa-mir-4786
- hsa-mir-4999
- hsa-mir-5089
- hsa-mir-583
- hsa-mir-6514
- hsa-mir-663a
- hsa-mir-935

microRNA set: MECP2
